# RP11-690D19.3

Organism: Homo sapiens
Source: miEAA, NPInter mature

microRNAs (1):
hsa-miR-106a-3p
